spinocerebellar ataxia type 6
Homo sapiens, GenCC gene-disease validity submissions

Identifier: MONDO:0008457

Genes (1):
- CACNA1A (calcium voltage-gated channel subunit alpha1 A): strong (autosomal dominant, Ambry Genetics); strong (autosomal dominant, Genomics England PanelApp); strong (autosomal dominant, Labcorp Genetics (formerly Invitae)) PMID:9302278 PMID:9403487; supportive (autosomal dominant, Orphanet) PMID:20301317
